Gram-negative bacteremia
Homo sapiens, DisGeNET, all sources

UMLS: C0744471
Class: Disease or Syndrome

Score below 0.1, mostly text-mined (8):
TLR4, CRP, FCAR, IL6, IL10, LBP, MBL2, MIF
